Disease: Attenuated Chédiak-Higashi syndrome
Species: Homo sapiens
Database: Orphanet rare diseases and associated genes
Description: A very rare and atypical form of Chédiak-Higashi syndrome (CHS), a genetic disorder characterized by partial oculocutaneous albinism, severe immunodeficiency, mild bleeding, neurological dysfunction and lymphoproliferative disorder.
Identifier: ORPHA:352723
Parent terms: is a Rare hereditary disease with peripheral neuropathy; is a Genetic neurodegenerative disease; is a Rare neurodegenerative disease

Associated genes (1):
- LYST (lysosomal trafficking regulator): disease-causing germline mutation(s), PMID:23521865
